Organism: Homo sapiens
Source: Harmonizome dataset HPO Gene-Disease Associations
Set type: phenotype
Association: gene-phenotype associations by mapping disease genes to disease phenotypes
Measurement: association by data aggregation

Genes (81):
AHI1 AIPL1 ALX3 ALX4 ARHGAP31 ARL13B B3GALNT2 B3GNT1 B9D1 B9D2 CC2D2A CEP290 CEP41 COL18A1 COL4A1 CPLANE1 CRB1 CRPPA CRX CSPP1 CYP26B1 DOCK6 EOGT ESCO2 FGFR1
FGFR3 FKRP FKTN FLNA FLNB FRAS1 FREM2 GDF6 GRIP1 GUCY2D HOXD13 IMPDH1 INPP5E IQCB1 KCNJ13 KIF7 LAMB1 LARGE1 LCA5 LRAT MKS1 MSX2 NMNAT1 NOTCH1 NPHP1
OFD1 PDE6D POLR1C POLR1D POMGNT1 POMGNT2 POMK POMT1 POMT2 RBPJ RD3 RDH12 RPE65 RPGRIP1 RPGRIP1L RXYLT1 SPATA7 TCOF1 TCTN1 TCTN2 TCTN3 TMEM138 TMEM216 TMEM231 TMEM237
TMEM67 TULP1 VSX1 WDPCP ZNF423 ZSWIM6

Set: encephalocele
A neural tube defect characterized by sac-like protrusions of the brain and the membranes that cover it through openings in the skull. (Human Phenotype Ontology, HP_0002084)
Link: http://compbio.charite.de/hpoweb/showterm?id=HP:0002084
